AC152410.1
Mus musculus, miEAA, NPInter mature

microRNAs (13):
mmu-miR-19b-3p, mmu-miR-6389, mmu-miR-501-3p, mmu-miR-19a-3p, mmu-miR-500-3p, mmu-miR-301a-3p, mmu-miR-6341, mmu-miR-199a-5p, mmu-miR-199b-5p, mmu-miR-6382, mmu-miR-721, mmu-miR-130b-3p, mmu-miR-301b-3p
